Organism: Homo sapiens
Source: Enrichr library DepMap CRISPR GeneDependency CellLines 2023
Set type: genes whose CRISPR knockout reduces the fitness of a cancer cell line
Resource: https://depmap.org/

Genes (464):
ABI1, ACSL3, ADNP, AGAP9, AHCYL1, AHR, AIFM1, AK2, ALG10B, ALG8, ANKRD52, AP1B1, ARF1, ARF6, ARHGAP29, ARHGEF7, ARL10, ARL8B, ARNT, ARPC2, ASS1, ATF7IP, ATP13A1, ATP23, ATP5ME,
ATP5MG, ATP5PO, ATRX, ATXN10, ATXN7L3, BAP1, BARD1, BCDIN3D, BECN1, BRCA1, BRCA2, BRD2, BTAF1, C1QTNF4, C9orf78, CA5A, CAD, CAMLG, CASC3, CBLL1, CCNC, CCNE1, CDC42SE1, CDK5RAP3, CEBPB,
CEP350, CEP43, CEP85, CEPT1, CHRNG, CHST8, CHTOP, CHUK, CIC, CNBP, CNEP1R1, CNN2, CNOT2, CNOT9, COA5, COA7, COASY, COG2, COG4, COQ2, COX10, COX11, COX18, COX4I1, COX5B,
COX6B1, COX6C, COXFA4, CRB3, CREBBP, CRYGD, CTBP2, CTDNEP1, CTNNA1, CUL2, CXXC1, CYC1, CYFIP1, DAXX, DCTN1, DDX31, DERL1, DERL2, DHX29, DICER1, DLST, DMRTC2, DNAJB6, DOLK, DOT1L,
DPH1, DPM1, DPY30, DRAP1, DROSHA, DUXA, EARS2, EED, EGFR, EGLN1, EGR1, EHMT2, EIF3K, EIF3L, EIF4H, ELOF1, EMC1, EMC4, ENPP7, EP300, EPC2, EPOP, ESRRA, EXOC8, F11R,
FAAP20, FAF2, FARS2, FBLIM1, FBXO11, FBXW7, FERMT2, FIS1, FOXM1, FRG2C, GALP, GATAD2A, GATB, GJC1, GOLGA6B, GOLGA8N, GOLGA8R, GPAA1, GTSE1, H2AC8, H2BC26, H2BC3, HAP1, HAPLN2, HAPSTR1,
HARS2, HEXIM1, HJV, HNF1B, HNRNPA1, HSBP1, HSD17B10, HSD17B12, HSP90AA1, HSPA13, HUS1, IDH3A, ILK, INHBE, INPP5A, INTS10, INTS14, INTS15, IPPK, IRS2, ISCA1, ISYNA1, ITGAV, ITGB1, ITGB5,
ITPK1, KAT2A, KCNJ9, KEAP1, KGD4, KIDINS220, KIF18B, KIF22, KLF5, KLHL11, KMT2D, KMT5B, KNTC1, KRAS, KRT18, KRTAP10-9, KRTAP17-1, KRTAP4-9, LARS2, LIAS, LRRC37A2, LSM12, MAEA, MAF1, MALL,
MAP1LC3B, MARCHF5, MARK2, MATR3, MBTPS2, MDM2, MECOM, MED10, MED19, MED23, MED24, MED7, MEMO1, MEN1, MGAT1, MICOS10, MIDEAS, MINDY2, MIOS, MON2, MPRIP, MRPL11, MRPL12, MRPL14, MRPL16,
MRPL17, MRPL23, MRPL24, MRPL50, MRPL54, MRPL9, MRPS18B, MRPS2, MRPS25, MRPS27, MRPS31, MRPS6, MT1X, MTA3, MYBL2, MZT2A, NCKAP1, NCOA4, NDE1, NDUFA10, NDUFA2, NDUFA6, NDUFA8, NDUFA9, NDUFAF3,
NDUFAF4, NDUFB11, NDUFB2, NDUFB4, NDUFB5, NDUFB6, NDUFB8, NDUFS1, NDUFS2, NDUFV1, NDUFV2, NFRKB, NIPBL, NME2, NUP58, NUPR2, NXT1, OGA, OR1E2, OR4C46, OR4N2, OR7G2, OR8A1, OTUD5, OXSR1,
PABIR1, PAGR1, PALB2, PARD3, PARD6B, PARS2, PAX8, PAXIP1, PCGF1, PCNX3, PCYT2, PDCD5, PDCD6, PDCL, PDCL3, PDE12, PDS5A, PDZK1, PEF1, PGM3, PI4KB, PIGC, PIGH, PIGL, PIGO,
PIGS, PIGU, PIGV, PIGW, PIK3R2, PIK3R4, PLAGL2, PMM2, PNISR, PPP2R2A, PPP6R3, PRAMEF18, PRCC, PRDM10, PRKACA, PRORP, PRPF39, PRRC2A, PRUNE1, PSMG1, PTBP1, PTK2, PTMS, PXN, PYURF,
QRSL1, RAB7A, RABAC1, RABL2A, RANBP3, RARS2, RBM10, RBM27, RELA, RER1, RGPD4, RHOA, RIC8A, RICTOR, RIF1, RIPK4, RNF168, RPP25L, RPRD2, SALL1, SAMD4B, SAP130, SBNO2, SDHAF2, SDHB,
SEPHS2, SETD1B, SETDB1, SHOC2, SINHCAF, SLC25A5, SLC25A51, SLC2A1, SLC35B2, SLC39A10, SLC4A7, SMARCA4, SMARCD1, SNAI1, SNRNP48, SOCS3, SOWAHC, SOX5, SP1, SP2, SP3, SPATA31A7, SPNS1, SPTSSA, SRC,
STAG2, STAMBP, STARD7, STK11, STRIP1, STT3A, SUPT20H, SUZ12, SYNRG, TACC3, TADA1, TADA2A, TADA2B, TAF13, TAF4, TAF5L, TAF6L, TCERG1, TDP2, TEFM, TFAP4, TFPT, THAP5, THRAP3, TIMMDC1,
TIPRL, TJP1, TLN1, TMEM242, TMEM41B, TMSB10, TMT1A, TOMM70, TOR2A, TOX4, TP53BP2, TPK1, TPRKB, TRAF2, TRIM28, TRIP13, TRIT1, TRMT10C, TSPYL5, TUBB4B, TUBE1, TWNK, UBA5, UBAP2L, UBE2G2,
UBE2H, UBE2J2, UBR5, UFL1, UFM1, UGP2, UNC50, UQCC1, UQCC2, UQCC3, UQCR10, UQCRB, UQCRQ, USE1, UTP14A, UXS1, VCL, VOPP1, VPS35L, VPS52, WAC, WAPL, WARS2, WASF2, WDR26,
WDR48, WRN, WWTR1, XPR1, YEATS2, YTHDF2, ZC3H13, ZFAND5, ZFP36L2, ZFX, ZNF143, ZNF217, ZNF593, ZNF730

Gene list: JHH-1
